Disease: GM1 gangliosidosis type 2
Species: Homo sapiens
Database: Alliance of Genome Resources disease annotations
Description: A GM1 gangliosidosis that is characterized by slowly progressive generalized neurodegeneration and mild skeletal changes, with onset between 7 months and 3 years of age.
Identifier: DOID:0080501
Synonyms: generalized GM1 gangliosidosis, juvenile type; generalized GM1 gangliosidosis, late-infantile type; generalized GM1 gangliosidosis, type 2; generalized GM1 gangliosidosis, type II; GM1G2; GM1-gangliosidosis, type II
Parent terms: is a GM1 gangliosidosis
Evidence codes: IAGP association of genotype and phenotype

Associated genes (1):
- GLB1 (galactosidase beta 1): implicated, IAGP
